Disease: LZTR1-related schwannomatosis
Species: Homo sapiens
Database: GenCC gene-disease validity submissions
Identifier: MONDO:0014299

Genes (1):
- LZTR1 (leucine zipper like post translational regulator 1): definitive (autosomal dominant, Ambry Genetics); strong (autosomal dominant, Genomics England PanelApp) PMID:25795793 PMID:29469822; strong (autosomal dominant, Labcorp Genetics (formerly Invitae)) PMID:15955931 PMID:16534111; definitive (autosomal dominant, ClinGen) PMID:24362817 PMID:25008767
